# Synthesis and degradation of ketone bodies

Organism: Mus musculus
Source: Enrichr library KEGG 2019 Mouse
Set type: genes taking part in a curated pathway
Resource: https://www.kegg.jp/

Genes (11):
- Oxct2b (3-oxoacid CoA transferase 2B)
- Hmgcll1 (3-hydroxymethyl-3-methylglutaryl-Coenzyme A lyase-like 1)
- Bdh2 (3-hydroxybutyrate dehydrogenase, type 2)
- Oxct2a (3-oxoacid CoA transferase 2A)
- Hmgcs1 (3-hydroxy-3-methylglutaryl-Coenzyme A synthase 1)
- Acat2 (acetyl-Coenzyme A acetyltransferase 2)
- Bdh1 (3-hydroxybutyrate dehydrogenase, type 1)
- Oxct1 (3-oxoacid CoA transferase 1)
- Hmgcl (3-hydroxy-3-methylglutaryl-Coenzyme A lyase)
- Hmgcs2 (3-hydroxy-3-methylglutaryl-Coenzyme A synthase 2)
- Acat1 (acetyl-Coenzyme A acetyltransferase 1)
